TRMT1L (Homo sapiens): relations recorded in curated interaction databases

TRMT1L interacts with ABT1 (BioGRID) [PMID 33961781]; ACE2 (BioGRID) [PMID 36057605]; ADAR (BioGRID) [PMID 32433965]; ADARB1 (BioGRID) [PMID 32433965]; ANOS1 (BioGRID) [PMID 33961781]; APBA1 (BioGRID) [PMID 33961781]; APOBEC3C (BioGRID) [PMID 33961781]; APP (BioGRID) [PMID 21832049]; ARHGAP24 (BioGRID) [PMID 36168627]; AURKAIP1 (IntAct/BioGRID) [PMID 29568061]; AURKB (IntAct/BioGRID) [PMID 32707033]; BAP1 (BioGRID) [PMID 35446349]; BARD1 (BioGRID) [PMID 22990118]; BCAR1 (BioGRID) [PMID 33001583]; BCR (IntAct/BioGRID) [PMID 32707033]; BET1 (IntAct/BioGRID) [PMID 29568061]; BRD4 (BioGRID) [PMID 32416067]; BRD7 (BioGRID) [PMID 30940648]; CAND1 (IntAct/BioGRID) [PMID 21145461]; CAPRIN1 (BioGRID) [PMID 35271311]; CBX6 (BioGRID) [PMID 33961781]; CCDC140 (BioGRID) [PMID 33961781]; CCNF (BioGRID) [PMID 33729478, 36114006]; CD6 (BioGRID) [PMID 33961781]; CDC5L (IntAct/BioGRID) [PMID 20467437].
TRMT1L interacts with CEP63 (IntAct) [PMID 35709258]; CFAP97 (BioGRID) [PMID 35271311]; CFTR (IntAct) [PMID 36012204]; CIT (BioGRID) [PMID 31586073]; COPS5 (IntAct/BioGRID) [PMID 21145461]; CRCP (BioGRID) [PMID 35271311]; CSNK2A2 (BioGRID) [PMID 35271311]; CUL3 (BioGRID) [PMID 35563538]; DCTN2 (BioGRID) [PMID 26186194]; DDRGK1 (BioGRID) [PMID 32807901]; DDX21 (BioGRID) [PMID 33961781]; DGKZ (BioGRID) [PMID 33961781]; DNASE1L2 (BioGRID) [PMID 35831314]; DOT1L (BioGRID) [PMID 35850772]; DRG1 (BioGRID) [PMID 35271311]; EFTUD2 (BioGRID) [PMID 28515276]; EGFR (BioGRID) [PMID 24797263]; EIF1AD (BioGRID) [PMID 33961781]; EP300 (BioGRID) [PMID 33742100]; ESR1 (IntAct/BioGRID) [PMID 31527615, 33731348]; EZH2 (BioGRID) [PMID 27634302]; FBL (IntAct/BioGRID) [PMID 29568061]; FEM1A (BioGRID) [PMID 33961781]; FGF8 (IntAct/BioGRID) [PMID 28514442, 33961781]; FGFBP1 (BioGRID) [PMID 33961781].
TRMT1L interacts with FLT1 (IntAct/BioGRID) [PMID 35384245]; FLT3 (IntAct/BioGRID) [PMID 35384245]; FLT4 (IntAct/BioGRID) [PMID 35384245]; FOXM1 (IntAct/BioGRID) [PMID 25609649]; FZR1 (BioGRID) [PMID 33306668]; G3BP2 (BioGRID) [PMID 35271311]; GABRA1 (BioGRID) [PMID 36030824]; GBE1 (BioGRID) [PMID 35831314]; GNE (BioGRID) [PMID 35831314]; GRHL1 (IntAct) [PMID 35013237]; GTF2B (IntAct) [PMID 32814053]; GTF2I (BioGRID) [PMID 26344197]; H2AB2 (BioGRID) [PMID 33961781]; H2AB3 (BioGRID) [PMID 33961781]; HEATR3 (BioGRID) [PMID 33961781]; HEXIM1 (BioGRID) [PMID 29845934]; HNF4A (BIND) [PMID 14988562]; HNRNPH1 (BioGRID) [PMID 26760575]; HNRNPK (IntAct/BioGRID) [PMID 28514442, 33961781]; HNRNPU (IntAct/BioGRID) [PMID 26496610]; HSPD1 (IntAct/BioGRID) [PMID 28514442, 33961781]; IFI16 (IntAct/BioGRID) [PMID 25665578, 31665637]; IFITM1 (BioGRID) [PMID 34709727]; ILF3 (BioGRID) [PMID 29395067, 33961781]; INS (BioGRID) [PMID 32457219].
TRMT1L interacts with ITFG1 (BioGRID) [PMID 25437307]; JUN (IntAct) [PMID 25609649]; KDF1 (BioGRID) [PMID 32239614]; LARP7 (BioGRID) [PMID 29845934]; LMNA (BioGRID) [PMID 32344865]; MACROH2A2 (IntAct/BioGRID) [PMID 28514442, 33961781]; MAGEA9 (BioGRID) [PMID 33961781]; MAGEA9B (BioGRID) [PMID 33961781]; MAGEB2 (BioGRID) [PMID 33961781]; MAP3K14 (IntAct/BioGRID) [PMID 30833792]; MAPK14 (IntAct/BioGRID) [PMID 26186194, 28514442, 33961781]; MAPK7 (IntAct/BioGRID) [PMID 32707033]; MAST1 (IntAct/BioGRID) [PMID 32707033]; MECP2 (IntAct/BioGRID) [PMID 28514442, 33961781]; MEN1 (BioGRID) [PMID 35850772]; MEPCE (BioGRID) [PMID 29845934]; MGST3 (IntAct) [PMID 29568061]; MIR106A (BioGRID) [PMID 28431233]; MIR141 (BioGRID) [PMID 28431233]; MIR17 (BioGRID) [PMID 28431233]; MIR34A (BioGRID) [PMID 28431233]; MIR93 (BioGRID) [PMID 28431233]; MNDA (IntAct/BioGRID) [PMID 25665578]; MRM1 (BioGRID) [PMID 29568061]; MYC (IntAct/BioGRID) [PMID 17314511, 35013218].
TRMT1L interacts with NIFK (BioGRID) [PMID 34079125]; NLE1 (BioGRID) [PMID 37689310]; NOG (BioGRID) [PMID 33961781]; NPM1 (BioGRID) [PMID 35271311]; NR2C2 (BioGRID) [PMID 30463901]; NTPCR (BioGRID) [PMID 26344197]; NTRK1 (BioGRID) [PMID 25921289]; NUP43 (BioGRID) [PMID 37689310]; OBSL1 (BioGRID) [PMID 31343991]; PARP1 (BioGRID) [PMID 35013556]; PCBP1 (BioGRID) [PMID 27684187]; PKN2 (IntAct/BioGRID) [PMID 26496610]; PLEKHA4 (BioGRID) [PMID 31091453]; PLEKHO1 (IntAct/BioGRID) [PMID 28514442, 33961781]; POLR1C (BioGRID) [PMID 35271311]; POLR1D (BioGRID) [PMID 35271311]; POLR1G (BioGRID) [PMID 34079125]; POLR2E (BioGRID) [PMID 35271311]; POLR2F (BioGRID) [PMID 35271311]; POLR2H (BioGRID) [PMID 35271311]; POLR2K (BioGRID) [PMID 35271311]; POLR3A (BioGRID) [PMID 35271311]; POLR3B (BioGRID) [PMID 35271311]; POLR3C (BioGRID) [PMID 35271311]; POLR3D (BioGRID) [PMID 35271311].
TRMT1L interacts with POLR3E (BioGRID) [PMID 35271311]; POLR3F (BioGRID) [PMID 35271311]; POLR3GL (BioGRID) [PMID 35271311]; POLR3H (BioGRID) [PMID 35271311]; POLR3K (BioGRID) [PMID 33961781]; PPP1R9B (BioGRID) [PMID 34591612]; PPP4C (BioGRID) [PMID 19156129]; PRKN (BioGRID) [PMID 35509820]; PRPF6 (BioGRID) [PMID 34133714]; PSPC1 (BioGRID) [PMID 35271311]; RAB9A (IntAct/BioGRID) [PMID 29568061]; RACK1 (BioGRID) [PMID 35271311]; RAF1 (IntAct) [PMID 37045861]; RARA (BioGRID) [PMID 35271311]; RBM39 (BioGRID) [PMID 35271311]; RBM42 (BioGRID) [PMID 35271311]; RBM8A (BioGRID) [PMID 35271311]; RC3H1 (BioGRID) [PMID 30209976]; RC3H2 (BioGRID) [PMID 30209976]; RECQL4 (BioGRID) [PMID 29229926]; RGS20 (IntAct/BioGRID) [PMID 28514442]; RICTOR (BioGRID) [PMID 35973513]; RNF113A (BioGRID) [PMID 35819319]; RPL10 (IntAct/BioGRID) [PMID 26496610]; RPL11 (BioGRID) [PMID 35271311].
TRMT1L interacts with RPL13A (BioGRID) [PMID 33961781]; RPL15 (BioGRID) [PMID 33961781]; RPL18A (IntAct/BioGRID) [PMID 28514442, 33961781]; RPL19 (BioGRID) [PMID 35271311]; RPL23A (BioGRID) [PMID 33961781]; RPL26L1 (BioGRID) [PMID 33961781]; RPL27A (BioGRID) [PMID 33961781]; RPL28 (BioGRID) [PMID 33961781]; RPL3 (BioGRID) [PMID 33961781]; RPL31 (BioGRID) [PMID 34079125]; RPL36 (BioGRID) [PMID 33961781]; RPL4 (BioGRID) [PMID 33961781, 35271311]; RPL5 (BioGRID) [PMID 35271311]; RPS13 (BioGRID) [PMID 33961781]; RPS16 (BioGRID) [PMID 33961781, 35271311]; RPS6 (IntAct/BioGRID) [PMID 29568061]; S100A2 (BioGRID) [PMID 33961781]; SGK3 (IntAct/BioGRID) [PMID 32707033]; SIRT6 (BioGRID) [PMID 34244565]; SNRNP40 (BioGRID) [PMID 37689310]; SNRNP70 (BioGRID) [PMID 29802200]; SOX15 (IntAct/BioGRID) [PMID 35140242]; SOX2 (BioGRID) [PMID 34732716]; SRP19 (BioGRID) [PMID 35271311]; SRP68 (BioGRID) [PMID 35271311].
TRMT1L interacts with SRP72 (BioGRID) [PMID 35271311]; SRSF6 (BioGRID) [PMID 33961781]; STIP1 (BioGRID) [PMID 33239621]; SUMO2 (BioGRID) [PMID 32786267]; SUZ12 (BioGRID) [PMID 27634302]; SYK (IntAct/BioGRID) [PMID 32707033]; TARDBP (BioGRID) [PMID 20020773]; TAX1BP1 (BioGRID) [PMID 33545068]; TCEA1 (BioGRID) [PMID 26344197]; THTPA (BioGRID) [PMID 22939629]; TIPARP (BioGRID) [PMID 35439318]; TP53BP1 (IntAct/BioGRID) [PMID 29656893]; TRIM67 (BioGRID) [PMID 36215168]; UBE2I (BioGRID) [PMID 34133714]; UFD1 (BioGRID) [PMID 35831314]; UFL1 (BioGRID) [PMID 32807901]; VRK1 (BioGRID) [PMID 22939629]; WWP2 (BioGRID) [PMID 31048545]; XRCC6 (BioGRID) [PMID 30585729]; ZNF467 (BioGRID) [PMID 33961781]; ZNF692 (IntAct/BioGRID) [PMID 28514442, 33961781]; ZNG1A (BioGRID) [PMID 26186194]; ZRANB1 (BioGRID) [PMID 35944360]; ZSCAN31 (IntAct/BioGRID) [PMID 28514442, 33961781].